DUBm complex
Xenopus laevis, Gene Ontology annotations

A protein complex that forms part of SAGA-type complexes SAGA and SLIK, and mediates deubiquitination of histone H2B. In S. cerevisiae, the DUBm consists of the proteins Ubp8p, Sgf11p, Sus1p, and Sgf73p.

Identifier: GO:0071819
Synonyms: deubiquitinating module; deubiquitination module
Parent terms: is a nuclear protein-containing complex
Aspect: cellular component
Evidence codes: IEA electronic annotation

Genes annotated directly: part of, IEA (4):
eny2.S atxn7l3.L atxn7l3.S eny2.L
